# ubiquitin-like protein peptidase activity

Organism: Macaca mulatta
Source: Gene Ontology annotations
Aspect: molecular function
Evidence codes: IEA electronic annotation

An isopeptidase activity that cleaves ubiquitin or ubiquitin-like proteins (ULP; e.g. ATG8, ISG15, NEDD8, SUMO) from target proteins.

Genes annotated directly: enables, IEA (11):
USP13, USP19, USP2, USP21, USP3, USP31, USP43, USP49, USP50, USP8, ZUP1

Further genes annotated to more specific terms (95):
- MYSM1 (Myb like, SWIRM and MPN domains 1)
- BAP1 (BRCA1 associated deubiquitinase 1)
- USP20 (ubiquitin specific peptidase 20)
- OTUD7A (OTU deubiquitinase 7A)
- OTUD1 (OTU deubiquitinase 1)
- JOSD1 (Josephin domain containing 1)
- DESI1 (desumoylating isopeptidase 1)
- USP39 (ubiquitin specific peptidase 39)
- USP30 (ubiquitin specific peptidase 30)
- USP5 (ubiquitin specific peptidase 5)
- USP38 (ubiquitin specific peptidase 38)
- MINDY4 (MINDY lysine 48 deubiquitinase 4)
- USP7 (ubiquitin specific peptidase 7)
- USP14 (ubiquitin specific peptidase 14)
- TNFAIP3 (TNF alpha induced protein 3)
- USP40 (ubiquitin specific peptidase 40)
- USP53 (ubiquitin specific peptidase 53)
- USP46 (ubiquitin specific peptidase 46)
- OTUD5 (OTU deubiquitinase 5)
- OTUD6B (OTU deubiquitinase 6B)
- MINDY3 (MINDY lysine 48 deubiquitinase 3)
- USP1 (ubiquitin specific peptidase 1)
- USP15 (ubiquitin specific peptidase 15)
- MINDY4B (MINDY family member 4B)
- USP37 (ubiquitin specific peptidase 37)
- OTUD3 (OTU deubiquitinase 3)
- UCHL5 (ubiquitin C-terminal hydrolase L5)
- USPL1 (ubiquitin specific peptidase like 1)
- UFSP2 (UFM1 specific peptidase 2)
- USP25 (ubiquitin specific peptidase 25)
- YOD1 (YOD1 deubiquitinase)
- COPS5 (COP9 signalosome subunit 5)
- USP18 (ubiquitin specific peptidase 18)
- SENP3 (SUMO specific peptidase 3)
- JOSD2 (Josephin domain containing 2)
- SENP6 (SUMO specific peptidase 6)
- USP12 (ubiquitin specific peptidase 12)
- OTULIN (OTU deubiquitinase with linear linkage specificity)
- SENP5 (SUMO specific peptidase 5)
- SENP1 (SUMO specific peptidase 1)
- CYLD (CYLD lysine 63 deubiquitinase)
- USP26 (ubiquitin specific peptidase 26)
- USP54 (ubiquitin specific peptidase 54)
- OTUB1 (OTU deubiquitinase, ubiquitin aldehyde binding 1)
- USP10 (ubiquitin specific peptidase 10)
- USP32 (ubiquitin specific peptidase 32)
- USP45 (ubiquitin specific peptidase 45)
- USP47 (ubiquitin specific peptidase 47)
- OTUD7B (OTU deubiquitinase 7B)
- USP48 (ubiquitin specific peptidase 48)
- USP33 (ubiquitin specific peptidase 33)
- VCPIP1 (valosin containing protein interacting protein 1)
- UFSP1 (UFM1 specific peptidase 1)
- USP11 (ubiquitin specific peptidase 11)
- OTUD6A (OTU deubiquitinase 6A)
- USP28 (ubiquitin specific peptidase 28)
- USP16 (ubiquitin specific peptidase 16)
- MINDY1 (MINDY lysine 48 deubiquitinase 1)
- USP42 (ubiquitin specific peptidase 42)
- USP22 (ubiquitin specific peptidase 22)
- LOC106996741 (ubiquitin carboxyl-terminal hydrolase 17-like protein 6)
- USP9Y (ubiquitin specific peptidase 9 Y-linked)
- MINDY2 (MINDY lysine 48 deubiquitinase 2)
- USP35 (ubiquitin specific peptidase 35)
- STAMBPL1 (STAM binding protein like 1)
- USP36 (ubiquitin specific peptidase 36)
- EIF3F (eukaryotic translation initiation factor 3 subunit F)
- PSMD14 (proteasome 26S subunit, non-ATPase 14)
- BRCC3 (BRCA1/BRCA2-containing complex subunit 3)
- USP9X (ubiquitin specific peptidase 9 X-linked)
- UCHL3 (ubiquitin C-terminal hydrolase L3)
- OTUD4 (OTU deubiquitinase 4)
- LOC114675428 (ubiquitin carboxyl-terminal hydrolase 17)
- ATXN3 (ataxin 3)
- SENP8 (SUMO peptidase family member, NEDD8 specific)
- USP44 (ubiquitin specific peptidase 44)
- ZRANB1 (zinc finger RANBP2-type containing 1)
- USP27X (ubiquitin specific peptidase 27 X-linked)
- USP51 (ubiquitin specific peptidase 51)
- SENP2 (SUMO specific peptidase 2)
- UCHL1 (ubiquitin C-terminal hydrolase L1)
- MPND (MPN domain containing)
- EIF3H (eukaryotic translation initiation factor 3 subunit H)
- STAMBP (STAM binding protein)
- USP34 (ubiquitin specific peptidase 34)
- SENP7 (SUMO specific peptidase 7)
- DESI2 (desumoylating isopeptidase 2)
- HINT1 (histidine triad nucleotide binding protein 1)
- USP29 (ubiquitin specific peptidase 29)
- OTUB2 (OTU deubiquitinase, ubiquitin aldehyde binding 2)
- TANK (TRAF family member associated NFKB activator)
- USP4 (ubiquitin specific peptidase 4)
- A0A5F8ALB9
- ZC3H12A (zinc finger CCCH-type containing 12A)
- USP24 (ubiquitin specific peptidase 24)

Identifier: GO:0019783
Synonyms: small conjugating protein-specific isopeptidase activity; small conjugating protein-specific protease activity; ubiquitin-like hydrolase activity; ubiquitin-like protein-specific isopeptidase activity; ubiquitin-like protein-specific protease activity; ubiquitinyl-like hydrolase activity
Parent terms: is a peptidase activity
Child terms with annotated genes: deSUMOylase activity (7); deNEDDylase activity (4); ISG15-specific peptidase activity (1); ubiquitin-like protein-specific endopeptidase activity (4); deUFMylase activity (2); deubiquitinase activity (95)
